RBPJ (recombination signal binding protein for immunoglobulin kappa J region)
Homo sapiens, ChEA3 tissue library, ovary

Content: genes co-expressed with the factor in samples of this tissue

Co-expressed genes (300):
PTEN, TMEM33, GPBP1, MIER1, EMC2, RAB5A, PPIL4, RNF138, RAB14, PGGT1B, GPBP1L1, SLC71A1, CACUL1, DHX15, PDCD10, DCUN1D1, UBE2D3, SKIL, CWC22, BAG5, ZNF644, MMGT1, FASTKD2, SUMO1, CALM2,
ZNF22, YWHAZ, MEAF6, STXBP3, BROX, UBE2B, LYSMD3, TBL1XR1, LAMTOR3, ZMPSTE24, CEBPZ, ARFIP1, CRIPT, SRFBP1, GORAB, FOXN2, NCK1, SLC30A7, RSL1D1, WDR43, API5, ABI1, ARMC8, FRG1, ZDHHC6,
SBNO1, NGDN, ARF4, YIPF5, SEC22B, AZIN1, RBM27, SIX4, ALG6, AASDH, PRPF38A, RLF, NPAT, NMI, ATP6V1B2, DSG2, ATF6, ELF1, EIF3E, MYNN, PPP3CA, WDR48, HNRNPH2, LMBRD1, WARS2,
PRRC1, SNX16, RBM7, TM9SF3, PNRC2, BCL10, DDX47, SPCS2, MYO6, TRAF6, EFCAB14, CLDND1, UBXN2B, SINHCAF, TCEAL8, PPP2R5C, ZC3H11A, METTL18, ZBTB33, SF3B1, RPS27, FAM204A, IKZF5, YTHDF2, VTA1,
PSMG2, SMC5, EIF3H, ZNF143, CDC42, PIAS1, YWHAB, OBI1, MTDH, CCNT2, HMGB1, ATP6V1C1, GNL2, STT3A, MOB4, DCAF13, NMD3, NOL8, RAB22A, SRP72, IER3IP1, FAM133B, MTPAP, SRSF3, COMMD6,
RYBP, ZW10, SMU1, PGM2, AFTPH, TM9SF2, PAFAH1B2, U2SURP, MSL2, CAPZA1, LIN7C, C1D, SDAD1, IQCK, POLR2B, RBM39, AQR, TMA16, POLR2K, ZFAND6, ERGIC2, ATP6V1G1, SPTY2D1, SET, ASNSD1,
RPL15, SGMS2, TFAM, ZNF148, RAB3GAP1, CGGBP1, CCDC59, PRPF40A, MAGOHB, PKN2, JMJD1C, ZNF292, MRPS10, PABPC1, DRAM2, PRELID3B, RARS1, USP1, UBE2V2, ARL6IP5, TRMT10C, ACADM, EXOSC8, PAN3, WBP11,
TRMT5, TMEM87A, WDR89, TTC17, RAB18, ILF2, C14orf119, TENT2, PPHLN1, GNG5, FYTTD1, ARL1, ATP2B1, SARNP, UBE3A, COPB2, TMEM59, PHF20L1, DDX6, SNRK, UTP15, PTER, TMEM128, CCNH, NT5C3A,
COMMD3, AP5M1, TMBIM6, ORC3, GABPA, ADAM17, NAMPT, DAD1, ATG5, RIOX2, SYPL1, PPP2R2A, HSP90AB1, CTDSPL2, OCIAD2, PAK1IP1, RIN2, SCAMP1, RPL7, PDIA6, CCNC, NRBF2, MED21, ING3, PPP1CB,
SNW1, TCEAL9, CREB1, SREK1IP1, CRNKL1, H3-3B, SOX4, M6PR, RPF2, UBE2N, CLOCK, NDUFA9, NUDCD1, VPS35, LMAN1, HIBCH, CPSF3, TM2D1, CLDN12, XRCC5, EEA1, HIGD1A, RBM18, SEC62, NDUFAF4,
G3BP1, LARP4P, SHOC2, ZZZ3, MRFAP1L1, RIMOC1, NIFK, SDHD, IFNAR1, TGS1, NECAP1, TRIT1, RNASEH1, ORMDL1, TMOD3, RAD51AP1, YIPF1, SELENOF, PHF20, TMEM14A, VCPIP1, SKIC3, ZBED11, XRN2, BRIX1,
MTPN, TMEM184C, ITCH, STK17B, ZNF146, RP11-544M22.13, CUL5, EIF3M, DERA, DERL2, PCNP, MMADHC, TMED2, ARL14EP, PPP2R3A, ATAD1, ZFP62, HIKESHI, CNBP, SPART, OSBPL8, LAMP2, EFR3A, COQ10B, MED4
